# nephrotic syndrome type 9

Organism: Saccharomyces cerevisiae S288C
Source: Alliance of Genome Resources disease annotations
Evidence codes: IEA electronic annotation; ISS sequence or structural similarity

A familial nephrotic syndrome characterized by steroid-resistant proteinuria, hypoalbuminemia and edema with onset in the first or second decade of life that has material basis in homozygous or compound heterozygous mutation in the COQ8B gene on chromosome 19q13.

Associated genes (1):
- COQ8 (protein kinase COQ8): implicated via orthology, IEA based on COQ8B (Hsa), Coq8 (Dme) | implicated, ISS based on COQ8B (Hsa) PMID:29194833

Identifier: DOID:0080391
Synonyms: ADCK4 & COQ8B-RELATED DISORDERS; COQ8B-RELATED CONDITION; NPHS9
Parent terms: is a autosomal recessive disease; is a familial nephrotic syndrome
